# Astrovirus MLB1 capsid protein

Organism: Homo sapiens
Source: Enrichr library Virus-Host PPI P-HIPSTer 2020
Set type: human proteins that interact, or are predicted to interact, with a virus or viral protein
Resource: http://phipster.org/

Genes (15):
- APP (amyloid beta precursor protein)
- BRCA1 (BRCA1 DNA repair associated)
- CDK2 (cyclin dependent kinase 2)
- CSNK2A1 (casein kinase 2 alpha 1)
- CTNNB1 (catenin beta 1)
- GRB2 (growth factor receptor bound protein 2)
- NPM1 (nucleophosmin 1)
- SFN (stratifin)
- SRC (SRC proto-oncogene, non-receptor tyrosine kinase)
- YWHAB (tyrosine 3-monooxygenase/tryptophan 5-monooxygenase activation protein beta)
- YWHAE (tyrosine 3-monooxygenase/tryptophan 5-monooxygenase activation protein epsilon)
- YWHAG (tyrosine 3-monooxygenase/tryptophan 5-monooxygenase activation protein gamma)
- YWHAH (tyrosine 3-monooxygenase/tryptophan 5-monooxygenase activation protein eta)
- YWHAQ (tyrosine 3-monooxygenase/tryptophan 5-monooxygenase activation protein theta)
- YWHAZ (tyrosine 3-monooxygenase/tryptophan 5-monooxygenase activation protein zeta)
